Organism: Homo sapiens
Source: Enrichr library Rummagene signatures
Set type: gene sets mined from supplementary tables of open-access papers
Resource: https://rummagene.com/

Labelled up (779):
DCUN1D2, NFE2L1, TNFRSF10A, APTX, TAF15, HAS2, HECW2, SRSF3, GOSR2, COG5, LEMD1, DPH5, HELLS, R3HDML, MSTO1, STEAP2, FN3KRP, SERF2, ANKRD6, DSCAM, GRAMD2B, ZNF341, NR2F1, PDCL, TAS2R46,
BACE2, DIO3, ACBD3, RPL38, CYP3A5, CNOT2, ACY1, KRT39, HOXA11, ABCG1, CASTOR2, GAS6, GABRA6, PDXDC2P, VPS13C, MYO1E, CBX5, OTULIN, UFSP2, SPRYD7, ANAPC10, BLOC1S5, CERS6, ODC1, PDE9A,
GNPDA2, PRSS22, ZNFX1, PELO, FBN1, SETD5, LY6E, TAS2R31, TAS2R19, FOXD3, KIAA1614, MMP20, SLC12A5, P2RX4, KPNA4, PRH1, DR1, LPCAT2, USP30, SLC15A3, TONSL, MALRD1, ID2, RAB40B, PMS2,
CROT, MEIS2, PRKRA, ITFG1, CCPG1, DMAC2, POPDC3, GNB5, ATF2, ARL6IP6, HMGA1, USP8, DNAJC25-GNG10, SKOR1, ANKRD13D, CEP41, RAB27B, ESRRB, UPRT, PLEKHG1, HIF1A, XIAP, DENND6A, COQ7, MDN1,
SUGCT, EPHA4, KCNIP1, GLIPR1, RBM34, CDH13, WT1, GPX2, TSNAX, RAB40A, ACSL5, CHD7, CNOT10, VWA5B2, GAREM1, DLEU7, TNFRSF14, TRIM36, LSM5, PPP1R15B, ARHGEF5, CD27, PTEN, PSMA3, LIX1L,
SORD, TTN, TAS2R43, MAL2, L3MBTL4, ITGA3, CD48, MMADHC, TMEM116, IQSEC3, RAB11FIP2, MDK, NFIA, LPIN2, PPFIBP2, SNF8, MVP, SHF, TMEM218, CYP11A1, DAB1, PPP1R1C, RARRES2, DUSP16, TMEM150C,
HMGCS1, OR3A1, HEXIM2, RAB5IF, TRIM52, CDKN2A, BLNK, PRB1, MYO16, TKT, GPRC5D, MUC20, CREM, PACRGL, ZNF334, NKAIN4, RBM38, DET1, GFOD2, GALNT4, DISC1, PLK1, TAS2R45, HOXB3, IFITM3,
CAMSAP1, LARP7, CLDN14, CSF2RA, RDM1, EIF4G2, POC1B-GALNT4, SLC30A10, PRB2, UBE2I, TCL1A, WWC2, PTPN22, DHCR24, VCL, RNF139, EXTL3, SLX4, CKMT1B, JMJD1C, RTN4RL2, HOXC6, CALB2, TOX, PAQR5,
TMEM204, AVL9, ANKRD10, SLC19A3, LGALS3, NGRN, ARHGAP5, SERPINH1, BBOX1, GCOM1, KCNJ2, NTM, EOLA1, BIRC8, CREB1, BIRC5, SNRNP27, GALNT18, MNT, PDIA5, AKR1C3, KNOP1, TYW3, ZSCAN30, AQP5,
APLP2, KCNC4, TAS2R13, TNFSF10, CMPK1, PRB4, FASTKD3, FMR1, TLR8, RTN3, VRK2, PALM2AKAP2, FAM151A, PPFIA2, HYPK, CDH6, MARVELD1, RHNO1, COLEC11, PPA2, HCN1, PDXDC1, MYCBP, TMEM132C, TNFRSF10C,
NXN, SACK1C, ASH2L, EEF1E1, ALDOC, LHX1, CDC14C, DYM, GALNT7, LDHB, CHD4, TFAP2A, SHMT2, ATP6V0D2, P2RX6, THY1, EXOSC4, TAS2R14, CRLF3, ZC3H12A, CHD2, DNM3, PET100, CORO6, GRAP,
HOXA10, LYPD1, MMP1, POU5F1B, DARS1, TRNAU1AP, BBS4, PKD1, ABHD15, DENND3, GNAS, PRH2, MCPH1, PDE5A, SLC12A2, EZR, BNC2, FNTA, SPTY2D1, MAD2L1, ABHD11, FBP2, PPP2R2A, DHRSX, TAS2R20,
IL2RA, RCHY1, RAB18, DCST1, NR6A1, SAT1, FCGR2B, MYH13, SLC45A4, SNCA, ERO1A, BAHCC1, STRCP1, CLTC, IL1RAPL1, SEC31A, TENT5A, ASB15, MIA, ATG12, N4BP2L2, CLEC2D, SEPTIN10, AGAP3, TMC7,
POC1B, ZNF267, MYT1L, LSG1, ALG3, FBXL16, AFAP1, IFT27, AKR1C4, PFDN1, EZH1, MYH4, LEPR, DMD, CCDC180, LSAMP, MEAF6, ERICH6, KYAT1, ZFAND2A, MARCKSL1, ABHD14A, ZNF566, SRRM4, CRYZ,
RSF1, CBY1, TAS2R36, OGFOD3, MCMDC2, VOPP1, PAGR1, MKLN1, CASTOR3P, CDKN2B, RAD1, CPVL, PDK1, SLC2A1, VEZT, TPT1, ABCE1, DNAJC25, PPP1R14B, SDF2, MMP10, ITPA, NDUFAF5, GCC2, MRPS2,
SRP54, CYBA, DGUOK, WNT2, MACROH2A1, RASGRF2, DYNLRB2, BUD23, ANXA2R, INPP4B, LINC02210-CRHR1, MAPKBP1, TMOD3, SLC25A18, CAPN5, UBXN10, CD109, CSF1R, CRHR1, STX18, POLR2M, LAMTOR3, FIS1, ALDH1A3, CMIP,
DSG2, STRC, PDGFRB, SPON1, WARS2, AHI1, CD2BP2, SRRM3, CNBD1, COG7, OSBPL10, GINS4, APBA1, GSTM4, PIGB, HINT1, KRIT1, EOLA2, LRIG3, TRPC4, TMEM233, LRRC37B, HDAC2, MYH8, PPFIBP1,
HEATR5A, NQO2, OTP, ITGB3BP, SCAMP1, SPRY4, FBH1, TMCO6, POU5F1, NDUFA2, NUAK1, AP1AR, KCTD13, SMARCAL1, CLN8, PRKCH, ACTA2, KCNE3, GASK1B, LRRK1, ANKRD37, MTRFR, HS3ST3B1, THADA, UBL7,
CCNDBP1, SOX21, RNASEH1, POT1, SAE1, ANKRD13B, FCGR2C, LRR1, APPBP2, NUP50, CCDC74A, ACOT11, LRRC37A3, ORC2, PDE4D, SKA2, HSPA1A, HOXA4, AKR1C1, CKMT1A, ACTN1, GRM3, TMEM165, LMX1B, NFKB1,
CDH12, HMGA2, ERICH1, ZEB1, RPH3AL, YPEL2, LSM1, DYNC1H1, BANP, AQP2, PRB3, GRAPL, ZDHHC20, ASCC3, STAMBPL1, BAG4, RHOA, TOB1, PCED1B, SIKE1, IFT140, MAP3K9, TSPAN5, OR2A1, ADPGK,
PTPRB, SESN3, ITGA6, ALG1, RBM15, RSBN1, NFATC3, SKAP1, SNCAIP, PLEKHB2, CHST2, CAPN1, TXNRD1, HOXB2, FANCL, GIT1, RBPMS, ATP11A, TIFAB, CIAO2B, SSH2, PPP4R1, TFIP11, TAS2R33, TBXAS1,
DNAAF4, BTG1, ITCH, ARHGAP23, ATOX1, DPY19L4, MYO1D, PRICKLE1, TEX9, TMC5, ROR1, TMEM44, ACTG1, CDC42, CSNK1A1, ZNF91, ASH1L, MAPKAPK5, MYCN, SLC44A3, KIF20B, OTUD6B, XPC, THSD7A, LMAN2L,
ABCA12, LRRC37A, PCP2, CAST, TPRG1L, SAMD12, YES1, RO60, TRIM31, ZFPM2, PTPRM, CHRFAM7A, BLOC1S2, SP100, CYP19A1, ALDH1A2, HOXA3, WRAP53, KIFAP3, AKAP13, AKR1C2, ATP13A3, KIF13B, TINAGL1, EFNA1,
CFAP70, LCMT1, IQUB, DTYMK, PGM5, NUDT13, MYO5C, FCGR2A, TNFRSF10D, ALG1L2, GNG5B, NOX4, DGCR2, INTS6L, TP53, POLM, CPAP, NPNT, SETD1B, TBC1D2B, PTK7, MINDY2, ZNF99, IFNE, KCNMB2,
CADPS2, SSBP1, RAB40AL, FSIP1, DLGAP1, MYH1, DUS4L, TAS2R30, IL16, HOXA13, LIMS1, SBF2, CCDC74B, MVD, STEAP4, NOP14, BCL11B, SLC5A4, SVIL, CHRNA7, ZNF208, LIF, RUNX1, EXOSC7, EYA2,
SNX14, ERAP1, ZNF107, MDM2, ANKRD42, BCL2L1, TPT1P8, NUDT4, ZNF143, XAF1, FBXL19, BCAN, CCDC157, TRIM37, SLC38A6, FOXD1, PHLDA3, CDYL2, UST, ADGRL1, STX6, NIPBL, VAPB, PXT1, HOXC4,
RALBP1, PPWD1, MYH2, ZGRF1, ERBIN, CDC14B, HAUS1, PLCXD2, PMEPA1, LYRM2, NREP, CHURC1-FNTB, TYW5, ANKRD44, ATP6V1B2, EIF6, LRRC37A2, PIK3C2B, TDRKH, IFITM2, IQCH, PHKA2, HAUS2, UVRAG, FEZF1,
EPCAM, FAM110A, MRPS22, GSK3B, SLA2, MSR1, TNFRSF10B, OFD1, SLC22A23, FNTB, BDNF, POLD4, IKBKB, FZD6, AARD, GTF2A1, FAS, COXFA4L2, ADAMTS9, GSN, ARHGAP42, TEPSIN, TTC7A, MAP3K4, LDLRAD4,
TMEM132A, TMX2, ACER3, MYZAP, TAS2R50, KRT23, RNF7, ITGB1, PTPRE, SPTBN1, ANKFN1, PDCD6IP, DIAPH2, IL17B, RFX5, ACTR6, CHN2, ORC6, COX17, NHSL1, SNRPB2, WDR26, PRDM2, TSKU, G6PC3,
CCDC60, KCND2, CTTNBP2NL, ABR, HOXC5, PIK3IP1, RNPEP, P4HA1, TMED5, SLC30A4, ZNF729, PTPRG, SLC35G2, MRPS30, PRKAB1, MYNN, VAMP7, FOXC2, TMPO, RAB4B, SNAP23, EFHC1, MATR3, CDH4, WDR24,
PPP1R21, FBXW2, DDHD1, VCAN, ATXN3, HOXA2, PATZ1, PCBP3, CASP1, SH3PXD2A, BNIP3L, RHOXF1, OR2A42, WDR13, IDH1, EMP2, PAX8, ADAM9, GNG5, TP53I13, TMEM161B, SYAP1, HYCC2, HAPSTR1, FMNL1,
SERINC4, PCDH9, RAB2A, CATSPER2

Gene set: PMC4458022-12967 2015 490 MOESM2 ESM.xls-B Vs C up-Unnamed 17
Study: PMC4458022
